# RNA-directed DNA polymerase activity

Organism: Saccharomyces cerevisiae S288C
Source: Gene Ontology annotations
Aspect: molecular function
Evidence codes: IBA biological aspect of ancestor; IDA direct assay; IEA electronic annotation; IMP mutant phenotype

Catalysis of the reaction: a 2'-deoxyribonucleoside 5'-triphosphate + DNA(n) = diphosphate + DNA(n+1); RNA-template-directed extension of the 3'-end of a DNA strand by one deoxynucleotide at a time.

Genes annotated directly (2):
- AI1 (intron-encoded reverse transcriptase aI1): enables, IMP PMID:15925309; IBA
- AI2 (intron-encoded reverse transcriptase aI2): enables, IDA PMID:7681727; IBA

Genes annotated directly: enables, IEA (47):
- EST2 (telomerase reverse transcriptase)
- YAR009C (truncated gag-pol fusion protein)
- YBL005W-B (gag-pol fusion protein)
- YBL100W-B (gag-pol fusion protein)
- YBR012W-B (gag-pol fusion protein)
- YCL019W (gag-pol fusion protein)
- YDR034C-D (gag-pol fusion protein)
- YDR098C-B (gag-pol fusion protein)
- YDR210C-D (gag-pol fusion protein)
- YDR210W-B (gag-pol fusion protein)
- YDR261C-D (gag-pol fusion protein)
- YDR261W-B (gag-pol fusion protein)
- YDR316W-B (gag-pol fusion protein)
- YDR365W-B (gag-pol fusion protein)
- YER138C (gag-pol fusion protein)
- YER160C (gag-pol fusion protein)
- YFL002W-A (gag-pol fusion protein)
- YGR027W-B (gag-pol fusion protein)
- YGR038C-B (gag-pol fusion protein)
- YGR109W-B (gag-pol fusion protein)
- YGR161C-D (gag-pol fusion protein)
- YGR161W-B (gag-pol fusion protein)
- YHL009W-B (gag-pol fusion protein)
- YHR214C-B (gag-pol fusion protein)
- YIL082W-A (gag-pol fusion protein)
- YJL113W (gag-pol fusion protein)
- YJR027W (gag-pol fusion protein)
- YJR029W (gag-pol fusion protein)
- YLR035C-A (gag-pol fusion protein)
- YLR157C-B (gag-pol fusion protein)
- YLR227W-B (gag-pol fusion protein)
- YLR410W-B (gag-pol fusion protein)
- YML039W (gag-pol fusion protein)
- YML045W (gag-pol fusion protein)
- YMR045C (gag-pol fusion protein)
- YMR050C (gag-pol fusion protein)
- YNL054W-B (gag-pol fusion protein)
- YNL284C-B (gag-pol fusion protein)
- YOL103W-B (gag-pol fusion protein)
- YOR142W-B (gag-pol fusion protein)
- YOR192C-B (gag-pol fusion protein)
- YOR343W-B (gag-pol fusion protein)
- YPL060C-A (gag-pol fusion protein)
- YPL257W-B (gag-pol fusion protein)
- YPR137C-B (gag-pol fusion protein)
- YPR158C-D (gag-pol fusion protein)
- YPR158W-B (gag-pol fusion protein)

Complexes and other annotated entities (1):
- DNA polymerase zeta complex: enables, IDA PMID:39454951

Further genes annotated to more specific terms (1):
- TLC1 (ncRNA)

Identifier: GO:0003964
Parent terms: is a DNA polymerase activity
Child terms with annotated genes: telomerase activity (2)
